S-adenosyl-L-methionine transmembrane transporter activity
Arabidopsis thaliana, Gene Ontology annotations

Enables the transfer of S-adenosylmethionine from one side of a membrane to the other. S-adenosylmethionine is S-(5'-adenosyl)-L-methionine, an important intermediate in one-carbon metabolism.

Identifier: GO:0000095
Synonyms: S-adenosyl methionine permease activity; S-adenosyl methionine transporter activity; S-adenosylmethionine permease activity; S-adenosylmethionine transmembrane transporter activity; SAM transmembrane transporter activity
Parent terms: is a sulfur compound transmembrane transporter activity
Aspect: molecular function
Evidence codes: IBA biological aspect of ancestor; IDA direct assay

Genes annotated directly (1):
- SAMC1 (S-adenosylmethionine carrier 1): enables, IDA PMID:17098813; IBA

Genes annotated directly: enables, IBA (4):
SAMC2, AT4G11440, Mfl1, AT2G26360
